# ADP-ribosylarginine-[protein] hydrolase activity

Organism: Gallus gallus
Source: Gene Ontology annotations
Aspect: molecular function
Evidence codes: IBA biological aspect of ancestor; IEA electronic annotation

Catalysis of the reactions: H2O + N(omega)-(ADP-D-ribosyl)-L-arginyl-[protein] = ADP-D-ribose + L-arginyl-[protein], and H2O + N(omega)-(ADP-D-ribosyl)-L-arginine = ADP-D-ribose + L-arginine.

Genes annotated directly (1):
- ADPRH (ADP-ribosylarginine hydrolase): enables, IEA; IBA

Identifier: GO:0003875
Synonyms: ADP-ribosylarginine hydrolase activity; ADPribosylarginine hydrolase activity
Parent terms: is a hydrolase activity, hydrolyzing N-glycosyl compounds; is a catalytic activity, acting on a protein
